Organism: Homo sapiens
Source: Rat Genome Database disease ontology annotations
Evidence codes: EXP inferred from experiment; IAGP association of genotype and phenotype; ISS sequence or structural similarity

Genes annotated directly (1):
- UBR1 (ubiquitin protein ligase E3 component n-recognin 1): EXP from CTD; IAGP from ClinVar; IAGP from OMIM; 9 more

Disease: Johanson-Blizzard syndrome
A syndrome that involves abnormal development of the pancreas, nose and scalp, with mental retardation, hearing loss and growth failure. It is inherited in an autosomal recessive manner.
Identifier: DOID:14694
Synonyms: ectodermal dysplasia-exocrine pancreatic insufficiency; JBS; malabsorption-ectodermal dysplasia-nasal alar hypoplasia; nasal alar hypoplasia, hypothyroidism, pancreatic achylia, and congenital deafness; nasal alar hypoplasia, hypothyroidism, pancreatic achylia, congenital deafness
Parent terms: is a autosomal recessive disease; is a sensorineural hearing loss; is a imperforate anus; is a intellectual disability; is a exocrine pancreatic insufficiency; is a hypothyroidism; is a ectodermal dysplasia; is a syndrome; is a Growth Disorders
